salivary gland disease
Rattus norvegicus, Alliance of Genome Resources disease annotations

A mouth disease located in the salivary gland.

Identifier: DOID:10854
Synonyms: non-neoplastic salivary gland disease; salivary gland diseases
Parent terms: is a mouth disease
Child terms with annotated genes: aplasia of lacrimal and salivary glands (1); sialadenitis (1); submandibular gland disease (1); Salivary Gland Neoplasms (7); Xerostomia (61)
Evidence codes: IEA electronic annotation

Associated genes (3):
- Anxa7 (annexin A7): marker via orthology, IEA based on ANXA7 (Hsa)
- Chaf1b (chromatin assembly factor 1 subunit B): marker via orthology, IEA based on CHAF1B (Hsa)
- Xrcc1 (X-ray repair cross complementing 1): marker via orthology, IEA based on XRCC1 (Hsa)

Further genes annotated to more specific terms (71):
- Aire (autoimmune regulator)
- Apoe (apolipoprotein E)
- Bdnf (brain-derived neurotrophic factor)
- Bst2 (bone marrow stromal cell antigen 2)
- Ca1 (carbonic anhydrase 1)
- Ca2 (carbonic anhydrase 2)
- Cast (calpastatin)
- Ccr5 (C-C motif chemokine receptor 5)
- Ccr7 (C-C motif chemokine receptor 7)
- Cd4 (Cd4 molecule)
- Cd40lg (CD40 ligand)
- Cldn10 (claudin 10)
- Crp (C-reactive protein)
- Ctla4 (cytotoxic T-lymphocyte-associated protein 4)
- Cyp19a1 (cytochrome P450, family 19, subfamily a, polypeptide 1)
- Cyp1a1 (cytochrome P450, family 1, subfamily a, polypeptide 1)
- E2f1 (E2F transcription factor 1)
- Fas (Fas cell surface death receptor)
- Fgf10 (fibroblast growth factor 10)
- Fn1 (fibronectin 1)
- Gdnf (glial cell derived neurotrophic factor)
- Gon4l (gon-4 like)
- Hmox1 (heme oxygenase 1)
- Hnrnph1 (heterogeneous nuclear ribonucleoprotein H1)
- Icam1 (intercellular adhesion molecule 1)
- Id3 (inhibitor of DNA binding 3)
- Ifng (interferon gamma)
- Il10 (interleukin 10)
- Il13 (interleukin 13)
- Il18 (interleukin 18)
- Il1rn (interleukin 1 receptor antagonist)
- Il2 (interleukin 2)
- Il23r (interleukin 23 receptor)
- Il2ra (interleukin 2 receptor subunit alpha)
- Il4 (interleukin 4)
- Il6 (interleukin 6)
- Kdr (kinase insert domain receptor)
- Lta (lymphotoxin alpha)
- Map3k14 (mitogen-activated protein kinase kinase kinase 14)
- Mir155 (microRNA 155)
- Mmp3 (matrix metallopeptidase 3)
- Mmp9 (matrix metallopeptidase 9)
- Mtus1 (microtubule associated scaffold protein 1)
- Muc16 (mucin 16, cell surface associated)
- Muc19 (mucin 19, oligomeric)
- Muc5ac (mucin 5AC, oligomeric mucus/gel-forming)
- Nefl (neurofilament light chain)
- Nfkbia (NFKB inhibitor alpha)
- Plag1 (PLAG1 zinc finger)
- Pon1 (paraoxonase 1)
- Ptgs1 (prostaglandin-endoperoxide synthase 1)
- Ptpn22 (protein tyrosine phosphatase, non-receptor type 22)
- Reg1a (regenerating family member 1 alpha)
- Rorc (RAR-related orphan receptor C)
- RT1-B (RT1 class II, locus B)
- RT1-Ba (RT1 class II, locus Ba)
- RT1-Bb (RT1 class II, locus Bb)
- RT1-Db1 (RT1 class II, locus Db1)
- RT1-Db2 (RT1 class II, locus Db2)
- Satb1 (SATB homeobox 1)
- Selp (selectin P)
- St14 (ST14 transmembrane serine protease matriptase)
- Stat4 (signal transducer and activator of transcription 4)
- Tgfb1 (transforming growth factor, beta 1)
- Thbs1 (thrombospondin 1)
- Tnf (tumor necrosis factor)
- Tnfsf13b (TNF superfamily member 13b)
- Traf3ip2 (Traf3 interacting protein 2)
- Txlna (taxilin alpha)
- Uchl1 (ubiquitin C-terminal hydrolase L1)
- Vim (vimentin)
